Organism: Candida dubliniensis CD36
Source: Gene Ontology annotations
Aspect: biological process
Evidence codes: IEA electronic annotation

Genes annotated directly (2):
- TSC2 (Tsc2p): acts upstream of or within, IEA
- CDH1 (Cdh1p): acts upstream of or within, IEA

Further genes annotated to more specific terms (3):
- CDC28 (cyclin-dependent serine/threonine-protein kinase)
- GCN1 (Gcn1p)
- GCN2 (serine/threonine-protein kinase)

GO term: negative regulation of G1/S transition of mitotic cell cycle
Any signaling pathway that decreases or inhibits the activity of a cell cycle cyclin-dependent protein kinase to modulate the switch from G1 phase to S phase of the mitotic cell cycle.
Identifier: GO:2000134
Parent terms: is a negative regulation of mitotic cell cycle phase transition; is a negative regulation of cell cycle G1/S phase transition; is a regulation of G1/S transition of mitotic cell cycle
Regulates: negatively regulates G1/S transition of mitotic cell cycle
Child terms with annotated genes: mitotic G1 cell size control checkpoint signaling (2); mitotic G1/S transition checkpoint signaling (2)
